Organism: Drosophila melanogaster
Source: Gene Ontology annotations
Aspect: molecular function
Evidence codes: IMP mutant phenotype; ISS sequence or structural similarity

Genes annotated directly (3):
- Cirl (Calcium-independent receptor for alpha-latrotoxin): enables, IMP PMID:36890234
- Ktch (Ketchup): enables, ISS PMID:36890234
- Mayo (mayo): enables, ISS PMID:36890234

GO term: mechanoreceptor activity
Combining with a mechanical force and transmitting the signal from one side of the membrane to the other to initiate a change in cell activity or state as part of signal transduction.
Identifier: GO:0140897
Parent terms: is a transmembrane signaling receptor activity
